acute megakaryocytic leukemia
Rattus norvegicus, Rat Genome Database disease ontology annotations

An acute myeloid leukemia that derives from blood-forming tissue in which megakaryocytes proliferate in the bone marrow and circulate in the blood in large numbers.

Identifier: DOID:8761
Synonyms: acute megakaryoblastic leukaemia, FAB M7; acute megakaryoblastic leukemia; acute megakaryoblastic leukemia, FAB M7; acute megakaryoblastic leukemias; Acute Megakaryocytic Leukemias; acute myeloid leukemia, M7
Parent terms: is a acute myeloid leukemia
Child terms with annotated genes: childhood acute megakaryoblastic leukemia (2); myeloid leukemia associated with Down Syndrome (10)
Evidence codes: ISO sequence orthology

Genes annotated directly (11):
- Abcg2 (ATP binding cassette subfamily G member 2): ISO PMID:21640380
- Birc5 (baculoviral IAP repeat-containing 5): ISO from CTD PMID:16166298
- Ezh2 (enhancer of zeste 2 polycomb repressive complex 2 subunit): ISO PMID:24056718
- Gata1 (GATA binding protein 1): ISO from ClinVar PMID:16783379
- Gfi1b (growth factor independent 1B transcriptional repressor): ISO PMID:17156408
- Jak3 (Janus kinase 3): ISO PMID:16843266
- Mrtfa (myocardin related transcription factor A): ISO PMID:11431691
- Pramex1 (PRAME like, X-linked 1): ISO PMID:15180862
- Runx1 (RUNX family transcription factor 1): onset, ISO PMID:15856017
- Sncb (synuclein, beta): ISO PMID:21264917
- Tp53 (tumor protein p53): ISO from ClinVar PMID:11370630

Genes annotated directly: ISO from ClinVar (5):
Rasal3, Pcf11, Mdga1, Slc9a2, mt-Nd6

Further genes annotated to more specific terms (9):
Rad21, Epor, Kansl1, Jak1, Setd2, Dcaf7, Stag2, Ctcf, Nras
